Gene set: PMC5538434-supp Gad.296640.117 Supplemental Table S1.xlsx-S1A-Table S1A Genes Up Regulated In PRKCI Expressing Tumors Comparde To Normal FT Tissue PRKCI
Species: Homo sapiens
Database: Enrichr library Rummagene kinases
Study: PMC5538434
Set type: gene sets mined from supplementary tables of open-access papers
Resource: https://rummagene.com/

Genes (728):
PLEKHG6, ARF6, HAVCR2, SCARA3, PTGS2, GPRC5A, ARHGEF2, ZBTB42, RIPK4, MALL, ZNF408, GGTLC3, CTSC, CERS3, TACSTD2, ANKH, TMEM87A, CH25H, CCN2, NBEAL2, SLC44A4, PSG3, RCAN1, LIPK, DCK,
RNF149, CBLC, CKAP4, SLFN13, CNNM2, HBEGF, ITGAX, RNF186, PLSCR1, RASSF6, CEACAM7, KCNJ15, PARVG, PEDS1, RCC2, LASP1, BASP1, NXN, IKZF1, MMP8, DNAJC5B, SH3BP2, CXCL10, MMP14, TRIM47,
TMEM252, MSX2, ARG1, LCN2, VCAM1, TBC1D1, LAMB3, GMPPB, PSG7, CAPN1, ATP2C2, TFRC, EPSTI1, SLC26A4, TUBA8, ISG20, STAP2, HK3, CMTM6, NFKB2, PCLAF, IFNGR2, ABTB2, BICDL2, ADAMTSL4,
UBE2L6, ZC3HAV1, HPSE, GLIPR1, PI4K2B, MUC1, PTPN1, RIPK3, MAFF, PLA1A, HILPDA, ZDHHC18, NECTIN4, PLCD3, HK2, PCDH8, ZBTB7A, TMEFF1, MYD88, SLFN5, VWA2, BST1, CAPG, NUP210, MAPK6,
CDCA8, IL36A, FAM20A, CREB3L1, TIRAP, TTC9, SOX11, IL1RN, S100A8, ROR2, UBD, SLC16A6, PFDN2, FBXL5, CCL2, LY6E, OTUD3, LAMC2, FBLIM1, ITLN1, NT5E, PLIN2, TMPRSS4, ALDH1L2, PGLYRP1,
BIRC5, LTB, PARP10, EPN3, IFIT1, CLEC5A, PROM1, BTBD19, ZC3H12A, BHLHE40, SEMA4A, DSP, MACC1, NOC4L, PGD, SERPINB7, CP, P4HA2, PLK2, OSMR, PIEZO1, GNS, GIPC2, SLC38A6, PLCG2,
ATP6V1B2, OAS2, ERO1A, EFHD2, ZNFX1, CXCR2, ANXA4, FES, TMEM213, GPR137B, ZNF750, TMEM40, PXN, RIN1, NOTCH1, SDC1, NCAPG2, SPRR2F, HOXB4, IER5L, TBC1D9, SEMA3F, IGF2BP2, TENT5B, CEACAM6,
FAM241A, TEDC1, MVD, FYB1, PLEC, LITAF, STAT2, ARID5B, RELB, LTF, VILL, RELL1, CHAF1B, SPRR2G, MGAM, RASSF7, SLFN11, CTSD, INPP5D, ANKRD37, CDC42SE1, IL36G, MUC20, CRYBG2, BIRC3,
HOXB2, CASP4, UPK3BL1, PSMB8, CORO1C, PIGR, SPDL1, LRRC59, ZMYND15, ITGB4, CCL7, WDFY1, PSG8, SPRR2B, IL18R1, CXCL5, CEACAM1, DUSP6, MPZL2, ANKRD22, EPHB2, TOR3A, GJB3, LAPTM5, APOBR,
GRB7, STAT3, SLCO4A1, SERPINE1, COL7A1, PFKL, EIF2AK2, SH3PXD2B, TNFAIP3, S100A14, PRR13, MMP13, EYA2, CDC42EP2, GALNT12, DEFB1, MROH1, DDX39A, UAP1L1, TNFAIP2, PERP, ZFAND2A, SLC39A4, KRT7, SOWAHB,
KLF4, PEDS1-UBE2V1, PDLIM5, KCTD20, LACTB, UBA7, MYH9, CXCL3, TTYH3, APBB3, IER3, PLK1, TRIM25, IFITM1, BID, SPRR2A, CMIP, TNFRSF12A, EPHB3, SPTLC2, R3HDM4, TMEM63A, CLDN4, PDE12, FAM20C,
CXCL6, PCDH19, BTG2, FRRS1, PTBP3, CADM4, IL3RA, HMMR, TRIM10, RRM2, TSPAN1, MX1, SCIN, MAB21L3, SLC20A1, MSANTD3-TMEFF1, ABR, TINAG, L1CAM, LGALS3, NIBAN2, USP41P, N4BP1, NABP1, ETNPPL,
IL13RA1, IRF7, PLAC8, ACER3, SHCBP1, TMBIM1, TAOK3, PKM, C1GALT1, PPM1J, IQGAP1, SWAP70, NHSL3, TGM1, ELL2, CCL18, PIK3AP1, FURIN, PLEKHF2, EPS8L1, MGAT4A, SLC44A2, B4GALT6, SPECC1, FNIP2,
RUSC1, GADD45G, PKD1L2, ELF5, CD300LF, EAF1, CDC25B, TRAF3, GPR4, CASP5, USP18, SMOX, GMIP, CTSA, GALNT6, PI4KB, TNIP1, E2F2, ITPR3, NCF4, IFI30, IFITM3, PIK3CB, HCAR2, ZCCHC2,
GSTO1, LRRFIP1, KIF21B, GGT3P, TNFRSF21, CD24, ST6GALNAC2, BCL2L1, S1PR3, GRN, CCR1, NFKBIE, IL1R1, ENTPD3, PTPRJ, OCIAD2, DTX3L, TAP1, LGI2, CEMIP2, CDKN2A, PLEKHA2, ADAM9, SLC66A1, IL1A,
CXCR4, GBA1, PRSS22, IL23A, SFTPD, CAP1, MS4A6E, FUCA2, LAMA3, SLC5A9, GPI, APLN, ABCC4, DDIT4, ITGA5, ABHD1, MVP, INCENP, PDGFB, JUNB, IPMK, ELF3, IMPA2, MMP10, NFIL3,
TMEM125, DBF4, CX3CL1, GLTP, CD276, SLC16A14, GRHL1, LAMA5, NOTCH4, H6PD, RHOF, ATG9B, JUP, GGTLC2, AP1B1, PREX1, KLF5, GIPC1, PLOD1, MCUB, MS4A6A, RGS16, GRINA, FAM171A2, VWF,
PSG4, PLAUR, OPTN, PRKCH, CEP55, TBC1D10B, NFKBIA, CA13, EVA1A, VASP, GUSB, TACC3, CLDN23, GPR35, NLRC5, SERPINA3, SLCO1A2, PADI1, TRIB1, PARP9, DMRTA2, PARP14, FMN1, SDCBP2, SYNE4,
CTSZ, CASP1, SPNS2, TTC7A, PPM1H, PFN1, IER2, IFIT1B, IFFO2, PRKAB1, STAC, NEU1, S100A9, BSPRY, CCDC86, TUBA4A, CTTNBP2NL, BAK1, CCL3L3, CD14, XPNPEP1, COTL1, STING1, PSG9, GUCA2A,
LIMD2, TRPV6, CERK, B4GALNT1, CDKN3, VAV1, MBNL3, GLA, SYNGR2, FAM107B, VMP1, TRIM15, ATP2B1, BCL3, SCYL2, FMNL3, PIK3CG, RRBP1, PMEPA1, PGM2, CD274, B4GALT3, UPP1, DLX6, TRAF1,
ICAM1, SRGN, VEGFA, P2RY6, TCIRG1, OSTF1, STEAP1, PADI4, AVIL, LTBP2, NEDD9, RNPEP, SCAMP5, CLN3, TK1, NFKBIZ, PAK1, SH3BGRL2, SESN2, IQGAP3, SEMA4D, HNF1B, F2R, CXCL16, MOCOS,
MX2, ALKBH5, CHFR, MUC4, TTC39B, CNKSR1, MLKL, PGS1, FCGBP, VASH2, MMP12, CXCL2, GALNS, MICALL2, CLDN7, SPHK1, CFB, JAK3, ASPRV1, STEAP1B, MAL, SLC2A6, OASL, LPCAT4, HK1,
TLR1, PDE4B, KLF3, SLC52A3, CDC20, ATP13A4, PKP3, IKBKE, TLR2, SORL1, PRRG4, FOS, LAD1, CDT1, ST3GAL1, PLA2G7, GGT1, TAGLN2, CCDC88B, SH3BGRL3, TRPV4, GRPEL2, TPBG, YRDC, SPRR1A,
DRAM1, CASP8, ORAI1, PITPNM1, MAL2, MAP3K9, ESRRA, PPP1R3B, SKAP2, KIF20A, ARID5A, MISP, EPHA2, HASPIN, TMCO4, RAB11FIP1, DUSP16, PWWP2B, OAS3, SPP1, GPR39, OCEL1, COL8A1, SCNN1B, SPRR2E,
SOCS3, ITGB6, KRT17, ITLN2, CCNE1, CYBA, GGT2P, SERINC2, FGD6, LIMA1, GJB2, DAO, LDLRAP1, HELZ2, FOXC1, CEBPD, SYT8, PCDH1, GCNT2, CLIC1, PMAIP1, DEF6, STK38, NUSAP1, CA2,
PTRH1, CSF3, SPINT1, ZBP1, IFNLR1, RSAD2, LRG1, PSG6, SNAPC1, SPRR2D, ST14, CCL3L1, SCNN1G, FAM3D, TLR6, CXCL1, WNT7B, IL18RAP, ANXA1, TXNRD1, CHD7, MAPK13, KCNN4, SACK1H, CHPF2,
NIPAL2, SLC39A14, SLC7A7, DENND3, CEACAM5, TBC1D2, STX19, NAV1, HSD11B1, LGMN, PDZK1IP1, PSD4, CSF2RB, RPS6KA1, SHKBP1, B3GNT3, ELK3, ZDHHC9, TGFB1, WFDC2, PKIB, PSG1, UBTD1, SNAI1, TMEM54,
ADAMTS4, TSPAN33, C5AR1, RFLNB, PLEKHG1, HOOK2, PLK3, ADM, IL1R2, CLEC6A, ATP10B, SAMD9L, PARPBP, SLC2A1, HCAR3, MBOAT1, P2RY13, BAZ1A, TIPE1, PLEK2, ESM1, ARPC4, OVOL1, ARHGAP11A, ARL4C,
CLEC4E, RDH10, DLX5, IL6, NOCT, MAP2K3, RGS1, LTBR, RASSF1, VPS18, PLEKHM1, CDH1, SSH3, RCC1, SLC16A3, CGAS, ARAP2, TMEM79, CCL3, DGKZ, SLC15A3, ATP6V1A, GGTLC1, IL1B, ARHGEF16,
EGLN3, CHI3L1, RAB15
